Set: Ether Hydrolase Activity (GO:0016803)
Species: Homo sapiens
Database: Enrichr library GO Molecular Function 2026
Set type: genes annotated to a Gene Ontology molecular function
Resource: http://www.geneontology.org/

Genes (9):
RNPEP, TMEM86B, LTA4H, EPHX1, TMEM86A, EPHX2, EPHX3, EBP, DHCR7
